Organism: Mus musculus
Source: miEAA, miRWalk GO mature

microRNAs (17):
mmu-miR-134-5p, mmu-miR-7b-5p, mmu-miR-30e-5p, mmu-miR-15a-5p, mmu-miR-223-3p, mmu-miR-9-5p, mmu-miR-362-5p, mmu-miR-132-3p, mmu-miR-136-5p, mmu-mir-132, mmu-miR-17-5p, mmu-miR-181a-5p, mmu-miR-340-5p, mmu-miR-425-5p, mmu-miR-541-5p, mmu-miR-301b-3p, mmu-miR-26a-5p

microRNA set: GO0045773 positive regulation of axon extension
